# bupranolol drug pathway

Organism: Rattus norvegicus
Source: Rat Genome Database Pathway Ontology annotations
Evidence codes: ISO sequence orthology

The pharmacokinetics and pharmacodynamics pathway of buoranolol - a non-selective adrenergic beta receptor blocker, used for the treatment of hypertension and other cardiovascular conditions. Genetic variations can result in changes in drug availability and can cause differences in the response of the organism to the drug.

Genes annotated directly: ISO from SMPDB (59):
- Kcna5 (potassium voltage-gated channel subfamily A member 5)
- Atp1b3 (ATPase Na+/K+ transporting subunit beta 3)
- Kcnj2 (potassium inwardly-rectifying channel, subfamily J, member 2)
- Kcnj8 (potassium inwardly-rectifying channel, subfamily J, member 8)
- Atp1b1 (ATPase Na+/K+ transporting subunit beta 1)
- Agtr1a (angiotensin II receptor, type 1a)
- Atp1a3 (ATPase Na+/K+ transporting subunit alpha 3)
- Tnnt2 (troponin T2, cardiac type)
- Prkar1a (protein kinase cAMP-dependent type I regulatory subunit alpha)
- Adrb1 (adrenoceptor beta 1)
- Slc8a1 (solute carrier family 8 member A1)
- Tnni1 (troponin I1, slow skeletal type)
- Sntb2 (syntrophin, beta 2)
- Tnnt3 (troponin T3, fast skeletal type)
- Kcnip2 (potassium voltage-gated channel interacting protein 2)
- Cacna1c (calcium voltage-gated channel subunit alpha1 C)
- Kcnk1 (potassium two pore domain channel subfamily K member 1)
- Prkaca (protein kinase cAMP-activated catalytic subunit alpha)
- Atp1a4 (ATPase Na+/K+ transporting subunit alpha 4)
- Kcnd3 (potassium voltage-gated channel subfamily D member 3)
- Abcc9 (ATP binding cassette subfamily C member 9)
- Atp2a2 (ATPase sarcoplasmic/endoplasmic reticulum Ca2+ transporting 2)
- Cacna1h (calcium voltage-gated channel subunit alpha1 H)
- Hcn4 (hyperpolarization activated cyclic nucleotide-gated potassium channel 4)
- Atp1b2 (ATPase Na+/K+ transporting subunit beta 2)
- Kcnj11 (potassium inwardly-rectifying channel, subfamily J, member 11)
- Calm1 (calmodulin 1)
- Kcne2 (potassium voltage-gated channel subfamily E regulatory subunit 2)
- Atp1a2 (ATPase Na+/K+ transporting subunit alpha 2)
- Tnni2 (troponin I2, fast skeletal type)
- Tpm1 (tropomyosin 1)
- Fxyd2 (FXYD domain-containing ion transport regulator 2)
- Kcnj4 (potassium inwardly-rectifying channel, subfamily J, member 4)
- Cacna2d2 (calcium voltage-gated channel auxiliary subunit alpha2delta 2)
- Mylk (myosin light chain kinase)
- Chrm2 (cholinergic receptor, muscarinic 2)
- Tpm2 (tropomyosin 2)
- Tnnc2 (troponin C2, fast skeletal type)
- Kcne1 (potassium voltage-gated channel subfamily E regulatory subunit 1)
- Kcnh2 (potassium voltage-gated channel subfamily H member 2)
- Plcb1 (phospholipase C beta 1)
- Sntb1 (syntrophin, beta 1)
- Kcnq1 (potassium voltage-gated channel subfamily Q member 1)
- Kcnj5 (potassium inwardly-rectifying channel, subfamily J, member 5)
- Kcnj3 (potassium inwardly-rectifying channel, subfamily J, member 3)
- Atp1a1 (ATPase Na+/K+ transporting subunit alpha 1)
- Tnnc1 (troponin C1, slow skeletal and cardiac type)
- Atp1b4 (ATPase Na+/K+ transporting family member beta 4)
- Tnnt1 (troponin T1, slow skeletal type)
- Dlg1 (discs large MAGUK scaffold protein 1)
- Snta1 (syntrophin, alpha 1)
- Scn5a (sodium voltage-gated channel alpha subunit 5)
- Ryr2 (ryanodine receptor 2)
- Pln (phospholamban)
- Tnni3 (troponin I3, cardiac type)
- Itpr1 (inositol 1,4,5-trisphosphate receptor, type 1)
- Cacnb1 (calcium voltage-gated channel auxiliary subunit beta 1)
- Cacna1g (calcium voltage-gated channel subunit alpha1 G)
- Abcc8 (ATP binding cassette subfamily C member 8)

Identifier: PW:0002134
Parent terms: is a adrenergic beta receptor non-selective antagonist drug pathway
Child terms with annotated genes: bupranolol pharmacodynamics pathway (59)
